# Irf7 (interferon regulatory factor 7)

Organism: Mus musculus
Source: TransmiR v3, literature

Repressed microRNAs (1):
- mmu-mir-375: colonic epithelial cells, Luciferase reporter assay; PMID 36336986
